Organism: Homo sapiens
Source: miEAA, GO Annotations indirect mature

microRNAs (541):
hsa-let-7a-3p, hsa-let-7a-5p, hsa-let-7b-5p, hsa-let-7c-3p, hsa-let-7c-5p, hsa-let-7d-5p, hsa-let-7e-5p, hsa-let-7f-5p, hsa-let-7g-5p, hsa-let-7i-5p, hsa-miR-1-3p, hsa-miR-103a-3p, hsa-miR-106a-3p, hsa-miR-106a-5p, hsa-miR-106b-5p, hsa-miR-107, hsa-miR-10b-5p, hsa-miR-1183, hsa-miR-122-5p, hsa-miR-1229-3p, hsa-miR-1233-5p, hsa-miR-124-3p, hsa-miR-1245a, hsa-miR-1253, hsa-miR-125a-3p,
hsa-miR-125a-5p, hsa-miR-125b-5p, hsa-miR-1264, hsa-miR-1266-5p, hsa-miR-1273h-5p, hsa-miR-1275, hsa-miR-128-3p, hsa-miR-1285-5p, hsa-miR-1287-5p, hsa-miR-129-5p, hsa-miR-1293, hsa-miR-1303, hsa-miR-1304-3p, hsa-miR-1305, hsa-miR-130a-3p, hsa-miR-130a-5p, hsa-miR-130b-3p, hsa-miR-130b-5p, hsa-miR-1323, hsa-miR-134-5p, hsa-miR-1343-3p, hsa-miR-136-5p, hsa-miR-137-3p, hsa-miR-138-2-3p, hsa-miR-139-5p,
hsa-miR-140-5p, hsa-miR-142-3p, hsa-miR-145-3p, hsa-miR-1468-3p, hsa-miR-148b-3p, hsa-miR-149-3p, hsa-miR-149-5p, hsa-miR-153-5p, hsa-miR-155-5p, hsa-miR-15a-5p, hsa-miR-15b-5p, hsa-miR-16-5p, hsa-miR-17-3p, hsa-miR-17-5p, hsa-miR-181a-2-3p, hsa-miR-181a-5p, hsa-miR-181b-5p, hsa-miR-181c-5p, hsa-miR-181d-5p, hsa-miR-1827, hsa-miR-183-5p, hsa-miR-186-5p, hsa-miR-18a-3p, hsa-miR-18a-5p, hsa-miR-1910-3p,
hsa-miR-1911-5p, hsa-miR-192-5p, hsa-miR-193b-5p, hsa-miR-195-5p, hsa-miR-196a-5p, hsa-miR-196b-5p, hsa-miR-197-3p, hsa-miR-1972, hsa-miR-1973, hsa-miR-1976, hsa-miR-19a-3p, hsa-miR-19b-3p, hsa-miR-202-5p, hsa-miR-203a-3p, hsa-miR-203b-3p, hsa-miR-205-3p, hsa-miR-208a-3p, hsa-miR-208b-3p, hsa-miR-20a-5p, hsa-miR-20b-5p, hsa-miR-21-5p, hsa-miR-210-3p, hsa-miR-2113, hsa-miR-2115-5p, hsa-miR-215-5p,
hsa-miR-216a-3p, hsa-miR-218-5p, hsa-miR-219b-3p, hsa-miR-221-3p, hsa-miR-221-5p, hsa-miR-223-5p, hsa-miR-23a-3p, hsa-miR-23b-3p, hsa-miR-23c, hsa-miR-24-1-5p, hsa-miR-24-2-5p, hsa-miR-24-3p, hsa-miR-2467-3p, hsa-miR-25-3p, hsa-miR-25-5p, hsa-miR-26b-5p, hsa-miR-27a-3p, hsa-miR-27b-3p, hsa-miR-299-3p, hsa-miR-301a-3p, hsa-miR-301b-3p, hsa-miR-302f, hsa-miR-30a-3p, hsa-miR-30b-3p, hsa-miR-30b-5p,
hsa-miR-30d-3p, hsa-miR-30d-5p, hsa-miR-30e-3p, hsa-miR-31-3p, hsa-miR-3124-3p, hsa-miR-3130-5p, hsa-miR-3135b, hsa-miR-3145-3p, hsa-miR-3155a, hsa-miR-3155b, hsa-miR-3160-3p, hsa-miR-3160-5p, hsa-miR-3163, hsa-miR-3170, hsa-miR-3179, hsa-miR-3187-3p, hsa-miR-3190-5p, hsa-miR-3194-5p, hsa-miR-32-5p, hsa-miR-3200-5p, hsa-miR-320b, hsa-miR-329-3p, hsa-miR-329-5p, hsa-miR-330-3p, hsa-miR-331-3p,
hsa-miR-335-3p, hsa-miR-335-5p, hsa-miR-337-3p, hsa-miR-340-5p, hsa-miR-342-3p, hsa-miR-34a-5p, hsa-miR-34c-5p, hsa-miR-3529-3p, hsa-miR-3606-5p, hsa-miR-3612, hsa-miR-3613-3p, hsa-miR-3616-5p, hsa-miR-362-3p, hsa-miR-362-5p, hsa-miR-363-3p, hsa-miR-363-5p, hsa-miR-3646, hsa-miR-3652, hsa-miR-3654, hsa-miR-3658, hsa-miR-3663-5p, hsa-miR-3664-3p, hsa-miR-3666, hsa-miR-367-3p, hsa-miR-3671,
hsa-miR-3675-3p, hsa-miR-3680-3p, hsa-miR-3681-3p, hsa-miR-3685, hsa-miR-3689a-3p, hsa-miR-3689b-3p, hsa-miR-3689c, hsa-miR-3691-3p, hsa-miR-3692-3p, hsa-miR-370-3p, hsa-miR-371a-5p, hsa-miR-371b-5p, hsa-miR-372-5p, hsa-miR-373-3p, hsa-miR-373-5p, hsa-miR-374a-5p, hsa-miR-374b-5p, hsa-miR-375-3p, hsa-miR-377-5p, hsa-miR-378a-5p, hsa-miR-378j, hsa-miR-379-3p, hsa-miR-382-5p, hsa-miR-384, hsa-miR-3915,
hsa-miR-3926, hsa-miR-3927-5p, hsa-miR-3928-3p, hsa-miR-3934-5p, hsa-miR-3941, hsa-miR-3942-3p, hsa-miR-3942-5p, hsa-miR-3977, hsa-miR-409-3p, hsa-miR-411-5p, hsa-miR-422a, hsa-miR-424-5p, hsa-miR-4251, hsa-miR-4257, hsa-miR-4258, hsa-miR-4269, hsa-miR-4277, hsa-miR-4284, hsa-miR-4295, hsa-miR-4300, hsa-miR-4311, hsa-miR-4325, hsa-miR-4326, hsa-miR-4329, hsa-miR-4421,
hsa-miR-4422, hsa-miR-4423-5p, hsa-miR-4430, hsa-miR-4433a-5p, hsa-miR-4433b-5p, hsa-miR-4435, hsa-miR-4436b-5p, hsa-miR-4447, hsa-miR-4452, hsa-miR-4458, hsa-miR-4464, hsa-miR-4472, hsa-miR-4474-5p, hsa-miR-4475, hsa-miR-4476, hsa-miR-4482-3p, hsa-miR-4482-5p, hsa-miR-4483, hsa-miR-4487, hsa-miR-4491, hsa-miR-4495, hsa-miR-449a, hsa-miR-449b-5p, hsa-miR-4500, hsa-miR-4505,
hsa-miR-450b-5p, hsa-miR-4518, hsa-miR-4520-3p, hsa-miR-4525, hsa-miR-4533, hsa-miR-454-3p, hsa-miR-455-3p, hsa-miR-4638-3p, hsa-miR-4640-5p, hsa-miR-4645-5p, hsa-miR-4657, hsa-miR-4659a-3p, hsa-miR-4659b-3p, hsa-miR-4661-3p, hsa-miR-4665-5p, hsa-miR-4668-5p, hsa-miR-4673, hsa-miR-4684-3p, hsa-miR-4695-3p, hsa-miR-4695-5p, hsa-miR-4699-5p, hsa-miR-4701-5p, hsa-miR-4703-5p, hsa-miR-4707-3p, hsa-miR-4707-5p,
hsa-miR-4716-5p, hsa-miR-4719, hsa-miR-4722-3p, hsa-miR-4722-5p, hsa-miR-4723-5p, hsa-miR-4726-5p, hsa-miR-4728-5p, hsa-miR-4735-5p, hsa-miR-4748, hsa-miR-4751, hsa-miR-4753-3p, hsa-miR-4755-3p, hsa-miR-4757-5p, hsa-miR-4768-3p, hsa-miR-4768-5p, hsa-miR-4772-3p, hsa-miR-4773, hsa-miR-4775, hsa-miR-4778-3p, hsa-miR-4781-3p, hsa-miR-4795-5p, hsa-miR-483-5p, hsa-miR-484, hsa-miR-488-3p, hsa-miR-488-5p,
hsa-miR-489-3p, hsa-miR-490-5p, hsa-miR-493-5p, hsa-miR-494-3p, hsa-miR-497-5p, hsa-miR-499a-5p, hsa-miR-5008-5p, hsa-miR-500a-5p, hsa-miR-500b-5p, hsa-miR-501-5p, hsa-miR-5010-3p, hsa-miR-5010-5p, hsa-miR-504-3p, hsa-miR-505-3p, hsa-miR-507, hsa-miR-508-5p, hsa-miR-511-3p, hsa-miR-514a-3p, hsa-miR-514b-3p, hsa-miR-515-5p, hsa-miR-516a-3p, hsa-miR-516b-3p, hsa-miR-5189-3p, hsa-miR-518a-5p, hsa-miR-5193,
hsa-miR-5197-5p, hsa-miR-519a-3p, hsa-miR-519b-3p, hsa-miR-519c-3p, hsa-miR-519d-3p, hsa-miR-519d-5p, hsa-miR-519e-5p, hsa-miR-520b-3p, hsa-miR-526b-3p, hsa-miR-527, hsa-miR-539-5p, hsa-miR-541-3p, hsa-miR-548aa, hsa-miR-548ac, hsa-miR-548ae-3p, hsa-miR-548ag, hsa-miR-548ah-3p, hsa-miR-548ai, hsa-miR-548aj-3p, hsa-miR-548aj-5p, hsa-miR-548am-3p, hsa-miR-548ap-3p, hsa-miR-548aq-3p, hsa-miR-548as-3p, hsa-miR-548at-3p,
hsa-miR-548au-3p, hsa-miR-548aw, hsa-miR-548ay-3p, hsa-miR-548az-5p, hsa-miR-548ba, hsa-miR-548bb-3p, hsa-miR-548d-3p, hsa-miR-548e-5p, hsa-miR-548f-5p, hsa-miR-548g-5p, hsa-miR-548h-3p, hsa-miR-548j-3p, hsa-miR-548o-3p, hsa-miR-548p, hsa-miR-548s, hsa-miR-548t-3p, hsa-miR-548t-5p, hsa-miR-548u, hsa-miR-548x-3p, hsa-miR-548x-5p, hsa-miR-548z, hsa-miR-551b-5p, hsa-miR-557, hsa-miR-558, hsa-miR-5582-5p,
hsa-miR-5587-3p, hsa-miR-5587-5p, hsa-miR-5591-5p, hsa-miR-564, hsa-miR-5680, hsa-miR-5687, hsa-miR-5693, hsa-miR-5695, hsa-miR-5698, hsa-miR-5699-3p, hsa-miR-5699-5p, hsa-miR-570-5p, hsa-miR-573, hsa-miR-574-5p, hsa-miR-5787, hsa-miR-584-3p, hsa-miR-588, hsa-miR-590-3p, hsa-miR-603, hsa-miR-605-5p, hsa-miR-607, hsa-miR-6073, hsa-miR-6077, hsa-miR-6086, hsa-miR-6089,
hsa-miR-6090, hsa-miR-6131, hsa-miR-615-3p, hsa-miR-616-5p, hsa-miR-625-5p, hsa-miR-626, hsa-miR-627-3p, hsa-miR-644a, hsa-miR-646, hsa-miR-6499-3p, hsa-miR-650, hsa-miR-6501-5p, hsa-miR-6508-3p, hsa-miR-6508-5p, hsa-miR-6509-3p, hsa-miR-6509-5p, hsa-miR-6511a-5p, hsa-miR-6512-3p, hsa-miR-6516-5p, hsa-miR-652-3p, hsa-miR-653-5p, hsa-miR-654-5p, hsa-miR-656-5p, hsa-miR-658, hsa-miR-660-3p,
hsa-miR-663b, hsa-miR-665, hsa-miR-6715b-5p, hsa-miR-6720-5p, hsa-miR-6726-5p, hsa-miR-6727-3p, hsa-miR-6732-5p, hsa-miR-6736-3p, hsa-miR-6744-3p, hsa-miR-6745, hsa-miR-6747-3p, hsa-miR-6747-5p, hsa-miR-6748-3p, hsa-miR-6748-5p, hsa-miR-6752-3p, hsa-miR-6752-5p, hsa-miR-6756-5p, hsa-miR-6759-5p, hsa-miR-6761-5p, hsa-miR-6763-3p, hsa-miR-6766-5p, hsa-miR-6769a-5p, hsa-miR-6769b-5p, hsa-miR-6778-3p, hsa-miR-6778-5p,
hsa-miR-6779-5p, hsa-miR-6780a-5p, hsa-miR-6783-3p, hsa-miR-6785-5p, hsa-miR-6787-3p, hsa-miR-6789-3p, hsa-miR-6791-3p, hsa-miR-6792-5p, hsa-miR-6793-5p, hsa-miR-6801-3p, hsa-miR-6801-5p, hsa-miR-6806-5p, hsa-miR-6807-5p, hsa-miR-6808-5p, hsa-miR-6809-3p, hsa-miR-6810-3p, hsa-miR-6814-5p, hsa-miR-6817-3p, hsa-miR-6825-5p, hsa-miR-6827-5p, hsa-miR-6829-3p, hsa-miR-6832-5p, hsa-miR-6833-3p, hsa-miR-6835-3p, hsa-miR-6836-3p,
hsa-miR-6838-5p, hsa-miR-6839-5p, hsa-miR-6840-3p, hsa-miR-6841-5p, hsa-miR-6842-5p, hsa-miR-6843-3p, hsa-miR-6844, hsa-miR-6847-5p, hsa-miR-6848-3p, hsa-miR-6849-3p, hsa-miR-6855-5p, hsa-miR-6864-5p, hsa-miR-6868-5p, hsa-miR-6870-3p, hsa-miR-6870-5p, hsa-miR-6872-3p, hsa-miR-6873-3p, hsa-miR-6875-3p, hsa-miR-6876-3p, hsa-miR-6876-5p, hsa-miR-6878-3p, hsa-miR-6883-5p, hsa-miR-6890-3p, hsa-miR-6890-5p, hsa-miR-6892-5p,
hsa-miR-6893-5p, hsa-miR-6895-5p, hsa-miR-7106-5p, hsa-miR-7108-5p, hsa-miR-7110-3p, hsa-miR-7110-5p, hsa-miR-7111-5p, hsa-miR-7152-5p, hsa-miR-7159-3p, hsa-miR-7161-5p, hsa-miR-7162-5p, hsa-miR-744-3p, hsa-miR-744-5p, hsa-miR-7515, hsa-miR-764, hsa-miR-765, hsa-miR-766-3p, hsa-miR-766-5p, hsa-miR-767-5p, hsa-miR-7703, hsa-miR-7849-3p, hsa-miR-7856-5p, hsa-miR-8062, hsa-miR-8063, hsa-miR-8067,
hsa-miR-8069, hsa-miR-8073, hsa-miR-8079, hsa-miR-8081, hsa-miR-8086, hsa-miR-8485, hsa-miR-874-5p, hsa-miR-920, hsa-miR-92a-2-5p, hsa-miR-92a-3p, hsa-miR-92b-3p, hsa-miR-93-5p, hsa-miR-940, hsa-miR-95-5p, hsa-miR-98-5p, hsa-miR-99a-5p

microRNA set: positive regulation of TOR signaling (GO:0032008)
